# REACTOME_TRANSPORT_OF_VITAMINS_NUCLEOSIDES_AND_RELATED_MOLECULES

Organism: Mus musculus
Source: MSigDB 2026.2.Mm, Reactome pathways

Transport of vitamins, nucleosides, and related molecules

Members (29):
- Slc29a1 (solute carrier family 29 (nucleoside transporters), member 1)
- Slc25a4 (solute carrier family 25 (mitochondrial carrier, adenine nucleotide translocator), member 4)
- Slc29a3 (solute carrier family 29 (nucleoside transporters), member 3)
- Slc25a5 (solute carrier family 25 (mitochondrial carrier, adenine nucleotide translocator), member 5)
- Arl2bp (ADP-ribosylation factor-like 2 binding protein)
- Slc27a1 (solute carrier family 27 (fatty acid transporter), member 1)
- Slc35b2 (solute carrier family 35, member B2)
- Slc35d1 (solute carrier family 35 (UDP-glucuronic acid/UDP-N-acetylgalactosamine dual transporter), member D1)
- Pdzd11 (PDZ domain containing 11)
- Slc28a2 (solute carrier family 28 (sodium-coupled nucleoside transporter), member 2)
- Slc35a2 (solute carrier family 35 (UDP-galactose transporter), member A2)
- Slc28a3 (solute carrier family 28 (sodium-coupled nucleoside transporter), member 3)
- Slc5a6 (solute carrier family 5 (sodium-dependent vitamin transporter), member 6)
- Slc29a2 (solute carrier family 29 (nucleoside transporters), member 2)
- Apod (apolipoprotein D)
- Lcn12 (lipocalin 12)
- Slc35a3 (solute carrier family 35 (UDP-N-acetylglucosamine (UDP-GlcNAc) transporter), member 3)
- Slc35b4 (solute carrier family 35, member B4)
- Slc35d2 (solute carrier family 35, member D2)
- Lcn9 (lipocalin 9)
- Slc35b3 (solute carrier family 35, member B3)
- Slc28a1 (solute carrier family 28 (sodium-coupled nucleoside transporter), member 1)
- Slc27a6 (solute carrier family 27 (fatty acid transporter), member 6)
- Slc35a1 (solute carrier family 35 (CMP-sialic acid transporter), member 1)
- Slc33a1 (solute carrier family 33 (acetyl-CoA transporter), member 1)
- Slc27a4 (solute carrier family 27 (fatty acid transporter), member 4)
- Slc29a4 (solute carrier family 29 (nucleoside transporters), member 4)
- Slc35c1 (solute carrier family 35, member C1)
- Arl2 (ADP-ribosylation factor-like 2)

Exact source: R-MMU-425397
